Kinase: ERBB4 (erb-b2 receptor tyrosine kinase 4)
Organism: Homo sapiens
Source: KEA3, PhosD.All library
Content: substrates predicted by PhosD

Predicted substrates (7):
SYK, ERBB2, ERBB3, ABL2, EGFR, ABL1, ERBB4
